Organism: Rattus norvegicus
Source: Rat Genome Database disease ontology annotations
Evidence codes: ISO sequence orthology

Genes annotated directly (1):
- Ltbp4 (latent transforming growth factor beta binding protein 4): ISO from CTD; ISO from OMIM; ISO from ClinVar PMID:16199547

Disease: autosomal recessive cutis laxa type IC
A autosomal recessive cutis laxa type I that has material basis in homozygous or compound heterozygous mutation in the LTBP4 gene on chromosome 19q13.
Identifier: DOID:0070139
Synonyms: ARCL1C; autosomal recessive cutis laxa type 1C; cutis laxa with severe pulmonary, gastrointestinal, and urinary abnormalities; cutis laxa with severe pulmonary, gastrointestinal and urinary anomalies; LTBP4-RELATED CONDITION; LTBP4-related disorders
Parent terms: is a autosomal recessive cutis laxa type I; is a cartilage disease; is a respiratory system disease; is a urinary system disease; is a gastrointestinal system disease
